Glucose transporter type 9 (GLUT9)
Therapeutic Target Database, clinical trial target

Gene: SLC2A9
Synonyms: Urate transporter; Solute carrier family 2, facilitated glucose transporter member 9; GLUT9; GLUT-9
Function: Urate transporter, which may play a role in the urate reabsorption by proximal tubules. Does not transport glucose, fructose or galactose.

Drugs by highest clinical status
Phase 2: SAP-001
Discontinued in Phase 2: AA-193 (modulator)
